GATC (Homo sapiens): relations recorded in curated interaction databases

GATC interacts with ACAD9 (BioGRID) [PMID 32877691]; ALDH5A1 (IntAct/BioGRID) [PMID 28514442]; ALOX5 (IntAct/BioGRID) [PMID 32296183]; APEX1 (BioGRID) [PMID 28986522]; AUH (BioGRID) [PMID 32877691]; BBS1 (BioGRID) [PMID 33961781]; C1QBP (BioGRID) [PMID 32877691]; CLPP (BioGRID) [PMID 31056398, 32628020]; CTAG1A (IntAct/BioGRID) [PMID 32296183]; CTAG1B (IntAct/BioGRID) [PMID 32296183]; CYP4V2 (IntAct/BioGRID) [PMID 28514442, 33961781]; D2HGDH (IntAct/BioGRID) [PMID 28514442]; DHTKD1 (IntAct/BioGRID) [PMID 28514442]; FASTKD5 (BioGRID) [PMID 32877691]; FDXR (IntAct/BioGRID) [PMID 28514442, 33961781]; GATB (IntAct/DIP/BioGRID) [PMID 19805282, 28514442, 33961781]; GATD3 (BioGRID) [PMID 32877691]; GFM1 (BioGRID) [PMID 32877691]; HGS (IntAct/BioGRID) [PMID 32296183]; HIBCH (IntAct/BioGRID) [PMID 28514442, 33961781]; HSCB (IntAct/BioGRID) [PMID 28380382, 33957083]; HSPD1 (IntAct/BioGRID) [PMID 29568061]; IMMP2L (IntAct/BioGRID) [PMID 31617661]; KDR (IntAct/BioGRID) [PMID 26496610]; LRPPRC (BioGRID) [PMID 32877691].
GATC interacts with MDH2 (BioGRID) [PMID 32877691]; METTL17 (BioGRID) [PMID 32877691]; MGST3 (IntAct) [PMID 29568061]; MRM1 (BioGRID) [PMID 29568061]; MRPL42 (IntAct/BioGRID) [PMID 28514442, 33961781]; MRRF (BioGRID) [PMID 32877691]; MTIF2 (BioGRID) [PMID 32877691]; MTIF3 (BioGRID) [PMID 32877691]; MTRES1 (BioGRID) [PMID 32877691]; MTRFR (BioGRID) [PMID 32877691]; NARS2 (IntAct/BioGRID) [PMID 28514442]; NIPSNAP3A (IntAct/BioGRID) [PMID 28514442]; NME4 (IntAct/BioGRID) [PMID 28514442, 33961781]; PDK1 (IntAct/BioGRID) [PMID 29568061]; PDPR (IntAct/BioGRID) [PMID 28514442, 33961781]; PMPCA (BioGRID) [PMID 32877691]; PMPCB (BioGRID) [PMID 32877691]; PNPT1 (BioGRID) [PMID 22939629]; POLG (IntAct/BioGRID) [PMID 28514442, 33961781]; PUS1 (IntAct/BioGRID) [PMID 28514442]; QRSL1 (IntAct/DIP/BioGRID) [PMID 19805282, 28514442, 33961781]; S100P (BioGRID) [PMID 33961781]; SAR1B (BioGRID) [PMID 33961781]; SARS1 (BioGRID) [PMID 22939629]; SRSF11 (IntAct/BioGRID) [PMID 25416956, 32296183].
GATC interacts with SSBP1 (BioGRID) [PMID 32877691]; TACO1 (BioGRID) [PMID 32877691]; TBRG4 (BioGRID) [PMID 32877691]; THUMPD3 (IntAct/BioGRID) [PMID 28514442]; TOMM20L (IntAct/BioGRID) [PMID 32296183]; TRMT61B (IntAct/BioGRID) [PMID 29568061]; TSFM (BioGRID) [PMID 32877691]; TUFM (BioGRID) [PMID 32877691].
GATC is in a complex with GATB (IntAct/CORUM) [PMID 14681455, 19805282]; QRSL1 (IntAct/CORUM) [PMID 14681455, 19805282].